Compound: PD229404
Species: Homo sapiens
Database: Probes & Drugs

Targets (4):
- IMPA1 (inositol monophosphatase 1): biochemical pActivity 5.5
- MAPT (microtubule associated protein tau): biochemical pActivity 6.95
- RXFP1 (relaxin family peptide receptor 1): biochemical pActivity 4.95
- TP53 (tumor protein p53): biochemical pActivity 4.9
